Gene group: HNF class homeoboxes
Species: Homo sapiens
Database: HGNC gene groups
Description: References: PMID:17963489.
Identifier: HGNC group 524
Parent terms: subgroup of Homeoboxes

Members (3):
- HNF1A (HNF1 homeobox A)
- HNF1B (HNF1 homeobox B)
- HMBOX1 (homeobox containing 1)
